Organism: Mus musculus
Source: miEAA, GO Annotations indirect mature

microRNAs (105):
mmu-miR-28c, mmu-miR-19b-3p, mmu-miR-148b-3p, mmu-miR-216b-5p, mmu-miR-379-5p, mmu-miR-99a-5p, mmu-miR-216a-5p, mmu-miR-3082-3p, mmu-miR-339-5p, mmu-miR-1199-5p, mmu-miR-466n-3p, mmu-miR-466a-5p, mmu-miR-758-3p, mmu-miR-466n-5p, mmu-miR-30e-5p, mmu-miR-712-5p, mmu-miR-466f-3p, mmu-miR-1193-5p, mmu-miR-495-3p, mmu-miR-1896, mmu-miR-669m-3p, mmu-miR-425-5p, mmu-miR-676-3p, mmu-miR-205-5p, mmu-miR-136-5p,
mmu-miR-466d-5p, mmu-miR-340-5p, mmu-miR-152-3p, mmu-miR-466d-3p, mmu-miR-1192, mmu-miR-466i-5p, mmu-miR-466q, mmu-miR-669f-3p, mmu-miR-124-3p, mmu-miR-34b-5p, mmu-miR-466m-3p, mmu-miR-1960, mmu-miR-129-5p, mmu-miR-1198-5p, mmu-miR-33-5p, mmu-miR-129-2-3p, mmu-miR-1897-5p, mmu-let-7b-5p, mmu-miR-511-3p, mmu-miR-466e-3p, mmu-miR-204-5p, mmu-miR-297b-3p, mmu-miR-5130, mmu-miR-3085-3p, mmu-miR-1306-5p,
mmu-miR-466e-5p, mmu-miR-190a-5p, mmu-miR-3064-5p, mmu-miR-26a-5p, mmu-miR-129-1-3p, mmu-miR-760-5p, mmu-miR-15a-5p, mmu-miR-574-5p, mmu-miR-297a-5p, mmu-miR-9-5p, mmu-miR-301b-3p, mmu-miR-125b-5p, mmu-miR-99b-5p, mmu-miR-466k, mmu-miR-488-3p, mmu-miR-17-5p, mmu-miR-297c-5p, mmu-miR-3105-3p, mmu-miR-297b-5p, mmu-miR-7b-5p, mmu-miR-149-5p, mmu-miR-466o-3p, mmu-miR-3473c, mmu-miR-677-5p, mmu-miR-3969,
mmu-miR-202-5p, mmu-miR-451a, mmu-miR-148a-3p, mmu-miR-351-5p, mmu-miR-541-5p, mmu-miR-181a-5p, mmu-miR-223-3p, mmu-miR-3470a, mmu-miR-1a-3p, mmu-miR-331-3p, mmu-miR-324-3p, mmu-miR-669n, mmu-miR-329-3p, mmu-miR-467b-5p, mmu-miR-3108-5p, mmu-miR-362-5p, mmu-miR-100-5p, mmu-miR-125a-5p, mmu-miR-24-3p, mmu-miR-467g, mmu-miR-466a-3p, mmu-miR-1187, mmu-miR-3057-5p, mmu-miR-362-3p, mmu-miR-466p-5p,
mmu-miR-28b, mmu-miR-206-3p, mmu-miR-466l-5p, mmu-miR-592-5p, mmu-miR-466i-3p

microRNA set: synaptic transmission, glutamatergic (GO:0035249)
